Organism: Homo sapiens
Source: Harmonizome dataset HMDB Metabolites of Enzymes
Set type: metabolite
Association: protein-metabolite associations by manual literature curation
Measurement: association by literature curation

Genes (34):
- APOA1 (apolipoprotein A1)
- APOA4 (apolipoprotein A4)
- APOA5 (apolipoprotein A5)
- APOB (apolipoprotein B)
- APOC3 (apolipoprotein C3)
- APOE (apolipoprotein E)
- CD36 (CD36 molecule (CD36 blood group))
- CEL (carboxyl ester lipase)
- CES1 (carboxylesterase 1)
- CETP (cholesteryl ester transfer protein)
- CPT1A (carnitine palmitoyltransferase 1A)
- CPT1B (carnitine palmitoyltransferase 1B)
- CPT2 (carnitine palmitoyltransferase 2)
- DGAT1 (diacylglycerol O-acyltransferase 1)
- DGAT2 (diacylglycerol O-acyltransferase 2)
- LIPA (lipase A, lysosomal acid type)
- LIPC (lipase C, hepatic type)
- LIPE (lipase E, hormone sensitive type)
- LIPF (lipase F, gastric type)
- LIPG (lipase G, endothelial type)
- LPL (lipoprotein lipase)
- MGLL (monoglyceride lipase)
- MOGAT1 (monoacylglycerol O-acyltransferase 1)
- MOGAT2 (monoacylglycerol O-acyltransferase 2)
- MOGAT3 (monoacylglycerol O-acyltransferase 3)
- MTTP (microsomal triglyceride transfer protein)
- P4HB (prolyl 4-hydroxylase subunit beta)
- PLB1 (phospholipase B1)
- PNLIP (pancreatic lipase)
- PNLIPRP1 (pancreatic lipase related protein 1)
- PNLIPRP2 (pancreatic lipase related protein 2 (gene/pseudogene))
- PNPLA3 (patatin like domain 3, 1-acylglycerol-3-phosphate O-acyltransferase)
- PNPLA4 (patatin like domain 4, phospholipase and triacylglycerol lipase)
- SLC27A1 (solute carrier family 27 member 1)

Set: TG(20:1(11Z)/20:3(5Z,8Z,11Z)/22:5(4Z,7Z,10Z,13Z,16Z))
Link: http://www.hmdb.ca/metabolites/HMDB50539
